FAP (Homo sapiens): relations recorded in curated interaction databases

FAP interacts with ADA (BioGRID) [PMID 26209915]; ADCYAP1 (IntAct) [PMID 21314817]; CAV1 (BioGRID) [PMID 26209915]; CORO1C (BioGRID) [PMID 26344197]; DPP4 (BIND/BioGRID/HPRD) [PMID 7911242, 12906826, 26209915]; ECT2 (BioGRID) [PMID 31586073]; ERLIN2 (BioGRID) [PMID 26209915]; GCG (IntAct) [PMID 21314817]; GHRH (IntAct) [PMID 21314817]; GIP (IntAct) [PMID 21314817]; HUWE1 (BioGRID) [PMID 22939629]; MSRB1 (BioGRID) [PMID 26209915]; MYC (BioGRID) [PMID 35013218]; NPPB (IntAct) [PMID 21314817]; NPY (IntAct) [PMID 21314817]; PHB1 (BioGRID) [PMID 26209915]; PHB2 (BioGRID) [PMID 26209915]; PLAUR (BioGRID/HPRD) [PMID 12376466]; PYY (IntAct) [PMID 21314817]; RBM3 (BioGRID) [PMID 26472337]; RBM4 (BioGRID) [PMID 26209915]; SH3KBP1 (BioGRID) [PMID 22939629]; STOM (BioGRID) [PMID 26209915]; TAC1 (IntAct) [PMID 21314817]; TGOLN2 (BioGRID) [PMID 35696571].
FAP interacts with THY1 (BioGRID) [PMID 26209915]; TMEM109 (BioGRID) [PMID 26209915]; VIP (IntAct) [PMID 21314817].